Transcription factor: AGO2 (Argonaute 2) (part 1 of 3)
Species: Drosophila melanogaster
Database: TFLink, small- and large-scale evidence

Targets (7291):
CG11593, CG15803-RA, RhoGEF2, CG8520, CG5167, ACSL1, DNAlig1, ste24a, CG13344, Clp, Git, chic, CG11710, Creld, dre4, tud, Nf-YA, SkpA, timeout, CG4281, CG9928, CG5861, CalpA, CG13185, Fpps,
CG45087, BcDNA.GH09358, pre-mod(mdg4)-O, CG12702, NUCB1, Vha100-2, CG31126-RA, CG13585, pnt, koi, side-II, RpS3, CG3618, CG5934, Nop17l, BicC, spoon, CG7556, CSN7, 5PtaseI, rump, faf, CG45100, smal, Faa,
CG7326, Vamp7, Nckx30C, RanBPM, Mkrn1, CG11109, Iswi, CG5937, SamDC, Vti1b, CG8043, Ac78C-RA, CG42238, CG11198-RA, Fdx2, dac, Dysb, RpS16, east-RB, Pp1-87B, Mef2, CG45084, CtIP, CheB42c-RA, aln,
tei, CenG1A, CG18262, fry, ringer, GLS, CG13087-RA, janB, Ugt49C1, CG5787, Dph2, Dro, hyd, Scm, CG18766, RpL18A, CCS-RB, Pop1, Ntf-2r, Taf10b, Phs, Sumo, CDase, CG9331, dar1,
HmgZ, fus, CG2698, Cse1, AMPdeam, ush, Nelf-E, retm, EMC5, CG10853, CSN6, CG12093, RpS20, nocte, CG12713, Efa6, CG9664, out, CG10405, Hs6st, Targ2, Cam, Trp1, dgt2, CG3566,
Ncoa6, bmm, DCTN1-p150, yps, CG34290, Dop1R2, CG14693, hpo, Rpt2, ssh, Dop2R, CG7408, CG9395, CG17127, Cyp6a13, Gp150, Stim, Prosbeta2, Tpst, Tspo, CG32549-RA, tipE, CG5510, Snapin, CG8677,
Usp16-45, Rcd1-RC, Aatf, LanB1, CG5245, CG6800, CG32982, CG18278, Pcif1, Datp, net, pigs, velo, MED6, Sfmbt, CG14053, CG6005, Ttc19, Sas-6, STUB1, sina, elm, alpha-Man-IIb, BcDNA.GH07466, Dcp-1,
CG3788, kek2-RA, Cpsf100, fid, Shaw, dlp, CG4174, CG5973, MetRS-m, BomBc2, Dhc36C, CG5134, CG12676-RA, CG9300, IntS4, CG5276, CG7016, CG5885, Cdk7, Syt14, CG11333, CG14024, Smyd4-1, Diap2, CG2006,
Ibf1, beat-IIb, Idh3b, Cdk12, mdy, CG18598, CG10903, CG33120, CG31800, CG7458, Remo, CG1441, gammaTub23C, CG4612, Acat1, Cyp6a2, IP3K2, Rbbp5, Utx, MESR4, CG43737, Pde8, TTLL5, KCNQ, vig2,
CG9920, isoQC, Hml, insc, BOD1, Cdc42, rdgBbeta, park, Tango6, Snp, RhoGAP54D, kraken, CG3655, mRpL43, CG33181-RD, ND-18, CG31871, CG9346, PrBP, AlstR-RB, PIP5K59B-RF, Lasp, Gef26-RC, CG3961, Bap55,
Ilk, Tango5, TBPH, GstO1, tkv, egg, wnd, CG1407, boi-RD, CG16779-RA, CG3919, CG4630, Dgkepsilon, CG31126, Cyp305a1, CG2931, cindr, noi, CG11779, CG30154, Fibp, sgll, CG3808, CG18659-RA, opa,
nom, CG5500, Dsor1, CG15641-RA, Bx42, cuff, moi, Ulp1, msps, wge, CG31121, CG33932, PVRAP, Fs, lawc, Hap40, Blimp-1, PhKgamma, dgo, CG34357, Inos, colt, His4:CG31611, Adk3, CG2126,
CG30289, CG32506-RB, fwe, crm, Oamb, Lipt1, Adsl, Nup93-1, PolZ2, Csp, CG2906, nes, thoc5, Pepck, PGRP-LC, CG44242, CG4733, mRpL55, Sgf11, CG1637, CG8089, CG6184, SelR, CG12065, Dsp1,
Ifrd1, CG13124, CG14967-RA, CG13560, Hyccin, aqz, CG4627, Acn, CG5126, U3-55K, CG15111, dpr7, CG11275, CG11883, CG5327, Stam, Paip1, lectin-24Db, CG9806, CG13603, primo-1, ema, CG15908, inv, DEF8,
qkr58E-2, Vsx2, CG46385, zuc, Slh, MESR3, CG10809, ATPsyndelta, H, usp, tinc, Cul2, Mmp1-RC, DCP1, CG9084, Secp43, inaE, Mst36Fa, Stat92E, CG43229, Mhcl, Cisd2, Ada, Srp54k, Septin2,
CG13004, akirin, CG43707, otu, fred-RB, RpL30, Dd, CG5913, CG1902, Pgant4, CG31140-RC, DIP2, slmo, Ugt35A1, PNUTS, Dlip3, CG2116, CG8243, tous, CG32544-RA, bwa, Rpp14a, Nadk1a, Hexim, fax,
Optix, bark, ps, Toll-7, Hmt4-20, Kmn2, idc, Fas2, IntS8, CG11398, BicD, CG7600, CG11180-RA, Non1, cwo, CG5214, hzg, CG31637, CG3104, CG34133, Grip163, Elp3, RecQ4-RA, bdwf, Sms,
pbl, Hmgs, Cnx14D, abitram, dpr13-RB, CG10466, Shmt, Lap1, CheB38c, Prosalpha6, CG46244, spri, CG30273-RA, Tis11, CG4639, robo2, Cont, Nufip, unc-4, Rab6, Rfx-RA, CG9760, RtGEF, mRpL41, CG10738,
wol, form3-RA, Herp, Hel25E, RFeSP, Syn2-RE, SdhC, CG6094, fbp, tbc, CG3419, bcd, CG30096, CG3356, Psf3, Su(var)2-10, trio, Hk, SLIRP2, stai-RB, Appl, CG10137, CG14352, Jheh2, mod,
Hrb98DE, Polr3E, pre-mod(mdg4)-W, CG10738-RA, CG15312, Ptp4E, BcDNA.GH04637, dysf, mGluR, CG3632, CG6330, CG43121-RA, Rel, RhoGAP18B, GstE9-RA, CG4230, robo-RB, RanGAP, CG12187-RA, SMC6, MED28, Nnp-1, Kap3, CG15022, IntS10,
InR, srl, CG9609, Pld3, Fhos, Ptp36E, l(3)82Fd-RN, Tsc1, Atg3, Cypl, CG14440, LanA, CG14969, Ank2, Caf1-105-RA, beat-IIIb, CG31149-RA, Trpm, tow, Octalpha2R, dcma, Claspin, bonsai, CG3552, Mfe2,
NdufA3, mRpL10, CG33465-RB, raskol, Acyp2, ex, gny, CG10874, Roc2, CG17681, bru-3-RA, Ptp4E-RC, wg, Lam, CG32813, CG6766, betaCOP, CG10512-RA, Naa40, Pym, PQBP-1-RA, CG11563, qkr58E-3, CG15445, achi,
yata, Sply, Ciz1, Glys, Ire1, pths, Tasp1, Pfdn1, CG31100, Phf7, CG5191, CG9302, veil, CG10660, Rcd-1, CG3842, Chrac-16, NimC1, CG17168, nAcRbeta-21C-RB, CG42331, CG9008, AlaRS-m, CG7728, CG44247,
Usp10, CG4553, CG2841, CG15601, jing, ewg, Sxl, CG30346, Ir60b, Dip-B, RpL28, CG34021, alpha-Spec, BcDNA.LD23371, CG10581, coro, Rab1, CG2991, LysB, CG14883, Slc25A46a, HemK2, CG8312, tal-3A, oc,
CG14856, Taf12, CG32264-RB, D, CanB2, gogo, da, Grip75, wda, MFS10, hig, CG10948-RB, jigr1, Ac13E, Lim1, Atet, CG5104, Nup153, CG5346, CG33691-RB, CG4537, CG42402-RA, ko, otp, CG15431,
Tes, put-RA, Pgk, AhcyL1, MED4, Gint3, Cyp28d1, Moca-cyp, Rpn2, Pex19, pes, myd, mdu, CG11586, Shawn, wdn, MrgBP, CG11267, thoc7, Der-1, Rbp, CG2310, glec, SPoCk, CG11700,
CG32176, CG42810, Hsp67Bc, dop, CG15160, Spt7, CG16989, CG33947, MtnA, blo, CG30269-RA, CG13625, Nnk, Idgf6, ome, MagR, CG14778-RA, l(1)G0196, CG33523-RD, CG6106, CG3448, elfless, Pep, AspRS, Nep3,
Spag1, CG6908, CG2812, Rpn6, CG16956, Ald1, Fak, rnh1, HDAC3, Polr3D, Ih-RH, ecd, BORCS5, CG33158, mTTF, PolA1, DNApol-epsilon, DNApol-epsilon-RA, mRpS35, CG3735, CG3036, pot, CG14464, Gycalpha99B, CG14929-RA, ArgRS, Hr4,
Su(var)3-3, Tsp42Eg, noc, Pif1, dgt3, CG42724, Kmn1, Taf11, lute, Lpin, CG3402, Ssdp, Sobp, Dscam3, Ent1, kek1-RA, Ctf4, Srp9, cmpy, E2f1, fng, Stip1, CG34409-RA, CG34330, Sk2,
CG4278, Patronin, CG5339, Uba2, flr, Fim-RD, CycG, Su(var)3-9, CG11791, Dhx15, Atg6, Npc1a, CG9727, l(2)k04810, Klp31E, CG5290, atms, CG12320, CG13288-RB, Rab21, loco, Argp, Gga, Lsd-2, a,
Pstk, CycH, trc, Ptp52F, AstC-R2, CG32428, MED23, eIF3f1, dan, CG3376, CG31222-RA, Rrp5, CG8272, GatB, Sse, Pgant3, gek, nAChRbeta3, CG8003, tadr, CG18656, rudhira, AsnS, CG16854, CstF50,
Ugt35C1, sli, nAChRalpha6, CG12236, dbe, CG10311, Mi-2, CG12395, CG42245, Hel89B, CG3744, CG34106, GstE9, mun-RB, Ice1, by, Rdh, janA, cib, fabp, CG15356, Rab8, regucalcin-RD, cv, Agpat4,
Ravus, Pop4, fray, Sym, Psa, RpL7A, Sas10, Cdc5, CG30197, CG34114-RC, CG9586, CG14478, CG4678, Mettl2, CG32813-RD, spidey, CG6040, mRpL14, Nop56, Sec24AB, ND-51, CG43062-RA, CG30394, BEAF-32-RA, 18w,
wac, CG42392, Akap200, Aldh-III, CG13751, Suv3, CG34126, Obp93a, CG8738, CG5644, beta4GalNAcTB, Rsph1, CG10947, TrpRS-m, CG17928, c11.1, Asph, raptor, Phb2, mRpL40, Fkbp12, CG32132-RA, fidipidine, PAN3, pnr,
gfA-RA, zip, IntS12, Prps, Neb-cGP, pHCl-1, CG42361, CG42747, ebo, CG6495, Paics, RpL7-like, rpr, upd2, east, Zip71B, EDTP, Pka-C3, rdgA, MED14, CG12929-RA, PIG-K, bel, CG9919, CG10984-RB,
CG33542-RA, RNF220, vir, CG10948, Pex1, Mthfs, CG5135, Chrac-14, BcDNA.GH05095, CG33256-RA, snu, CG6424, nop5, Incenp, Rcd1, CG5909, Sec63, CG17778, CHES-1-like-RA, CG7582, CG12560, CG18094, CG9837, CG12728, Vps33B,
Brd7-9, Snx6, Fancd2, Dso1, ND-39, Arpc4, Spn43Ad, CG8366, DIP-theta, Ptpmeg2, ppk5, Echs1, Octbeta1R, CG15742, ck, LpR1, IntS2, slv, unc-104, Drp1, TrissinR, CG11714, Rtnl1, Ggamma1, CG10576,
Prosalpha4, rho-5, drl, CG18135-RA, RhoGAP15B-RB, glob1, CG5776, phr, eIF4E6, SCAP, CG32301-RC, CG6231, Miga, mRpL28, unc-45, fz, CG10347, MED19, CG13086, alien, Polr1E, dup, CG14786-RA, CG1647, Zn72D,
kmr, CG42371, CG44325, CG10802, CG6854, Dph4, puml, Mp, CG31041, mxc-RA, DIP-zeta, CG9631, stwl, CG8617, Miro, CG2604, CG7781, Cln7, l(3)neo38, Gk2, Hn, kairos, Gnpat, CG12594, kirre,
CG4598, nahoda, RhoGDI, Axs-RB, SPR, LanB2, beta-PheRS, SF2, CG30423-RB, CG16711, CG9663, Flad1, fz2, hng1, AOX1, CG5846, TRAM, Rim-RA, CG11417, norpA, CoRest, CG32815, TfIIA-L, Sfxn1-3, AP-2alpha,
Ogdh, CG18302, CG9986, CG32225, CSN3, Polr2D, Hsp70Ab, porin, RpS3A, CG7888, SCOT, CG14292, HDAC4, CG5854, Atf3, Crk, eIF3b, rst, CG7071, Tina-1, FBXO11, eIF1, hep, CG2224, Corin,
Idh-RC, mab-21, CG4839, CG5131, tacc-RA, Mps1, Brr2, GstD1, CG17562, Cad74A, arm, pns, CG14950-RB, mus301, spirit, Map205, sqz, CG7272, CG15892, stas, scat, CG13994, KFase, CG4970, CG30466,
mago, Picot, CG34022-RA, TP53INP, Ddx1, haf-RA, TrxT, CG2694, wash, Rilpl, Tcs5, CG17977, CG5890, CG9932, CG2611, CG3652, sp3, schlank, CG14182, RpS25, pros, mindy3, frtz, CG6689, CCT8,
CG12171, Ac76E, CG12942, bcn92, rogdi, trol, pre-mod(mdg4)-AA, bys, CG2907, Dfd, CG9257, CG8600, l(2)05714-RB, Ggamma30A, Dad, CG12258, Nepl4, CG9966, mei-P22, Uba3, gbb, CG33635-RA, CG8206, TpnC73F, kto,
EndoGI, BthD, GstD3, Usp12-46, scra, CG30279, Hsc70-3, ref(2)P, Cad86C, IscU, Msp300, CG9171, CLS, CG34352-RA, RpL27, PolG2, Sin1, p24-1, Task6, CG42330-RE, eIF4E1, UQCR-Q, mfas-RK, CG13516, Pkc53E,
mRpS18B, Slik, 5-HT1A, Pi4KIIalpha-RB, Rh5, BubR1, Kal1, CG2217, cort, Mcm10, BomS2, santa-maria-RA, CG42750, mia-RA, CG15651, CG7530, His3.3B, SP1029, CG43783, CG3662, CG3257, mRpL3, eyg, osa, CG6867,
Slc45-1, Pax, z, Fur2, mIF3, anchor, PNPase, Dhc64C, CG18467, CG5946, Idgf2, BcDNA:LD21794, tra, CG17364, CG13255, CG14610, CG11885, dos, Gsc, beat-VI, Acsl-RA, mats, tweek, DhpD, CG3625,
CG31313, CG10283, brun, CG5822, Drat, sut1, ntc, CG13366-RB, Trmt6, Flo2, Fkbp14, brm, CG11008-RA, WRNexo, fj, CG8086, SCaMC, eIF2Bdelta, fra, CG6678, CG32107, Ice2, CG13392, Pabp2, RnpS1,
Cyp6d5, nod, Prosbeta2R2, yellow-f, CG15822, CG13012-RB, CG6465, CG6191, dsd-RA, omd, CG10265-RB, Art7, Polr2C, Smyd3, Crtc, beat-Vc, ara, nrm, IntS6, SMSr, MED7, Cdk9, Pex3, Sidpn, sff,
PGAP2, CG2186, zpg, CG9114, CG13168, ZnT86D, Septin5, CycA, CG33111, Dronc, CG4074, robo1, CG14645, Tgt, Atg2, rau, mld, NimB2, tex, SRPK-RA, Upf2, Hydr2, Ppcs, tx, EMC1,
CG15117, Snm1, Gp93, FucTB, PIG-T, Pgant35A, Amph, mtt, dom, Nost, dco, mt:Cyt-b, CG6028, Shc, Rrp40, NHP2, CG14864, EMC10, Mks1, CG11158, dsd, CG1575, CG30466-RA, CG6299, Fer3,
CG30115-RE, DIP-eta, Cdk4, fs(2)ltoPP43-RB, CG6656, CCAP-R, CG12848, Prestin, COX5B, alpha-Est5, CG32767-RB, E2f2, Oda, CG4186, vir-1, Dh44-R1, CG42699, twr, BcDNA.GH05582, Polr1A, Nadk2, CG32066, shrb, SMC1, Lmx1a,
Setd3, CG34376, CG7943, Uxs, CG31928, Non3, beat-VII-RD, CG42813-RA, Ssu72, Mtpbeta, Prx2, Ude, Prx5, Nct, mtsh, arr, CG14104, CG17646, MED15, Pisd, gro, Pvf1, enc, AGO1, rk-RA,
CG42388-RF, bru3, CG16970-RA, eIF3h, Mad1, nAChRalpha3, stil, Lmpt, pins, beta-Man, fal, CG11882, CG32813-RE, lin, CG9121, LSm1, bbx, beat-Ib-RA, CG5938, ey, l(3)80Fg, ArfGAP1, Paip2, ppk29, Cyp6a20,
eRF3, Odj, TfIIEalpha, Karybeta3, ATbp, Gfat2, CG15881-RA, klar, tea, CG18815-RA, Coq3, Hen1, pnut, SmD3, mib1, Pof, chn, Akr1B, Tsp96F, Rip11, dgt5, CG5003, Nplp2, Jheh1, Mcm2,
Sr-CII-RA, CG13895, Cap-H2-RB, aurA, Arp3, rb, CG13955, IRSp53, CG14669, CG11927, CG8298, Lrp4, Larp7, CG9992, Pgd, ttv, Ccn, Pax-RF, Opbp, mars, CG8032, eya, levy, GC1, Srp14,
CG42526, CG11504-RA, Zpr1, Tab2, mwh, Cyp4e2, CG14210, Naa35, mthl5, Spt, btd, CG2924, ric8a, melt, CG8314, MED9, exu, whd, CG11403, D19A, PCNA2, EloB, CG7747, rpk, CG12617-RA,
pAbp, milt, l(2)05714, CG10098, CG11638-RA, CG10375, CG13560-RA, dpr20, knon, Ptpmeg, ATPsynO, CG31678, mam, NP15.6, CG44286, Lectin-galC1, sgg, RASSF8, Efr, ras, Spase22-23, Aldh, CG30091-RA, CG45002, Rok,
Chd64, CG3726, trmt44, CG17508, CG43902, CG14483, mt:ATPase8, Spn42Da, Fmo-2, Pp2A-29B, CG12974, CG3704, gukh, Pink1, CG13252, E(z), fab1, Ktl, Ih, CG6927, CG10209, Naa20A, Mtp, gry-RB, CG13921,
TBC1D5, CG11836, pygo, atos, Kr-h2, CG13344-RA, CG1571, Cpsf5, CG5112, eEFSec, CG7376, Pbp95, tsh, Dora, CG44249, CG31220-RA, Cep164, ssx, FANCI, CG2701, CG32816, CG34339-RB, mrva, Gdap2, ash2,
KrT95D, CG11200, CG5742, CG14372-RB, PPP4R2r, alpha-Est7, Targ1, Start1, CG7903, Mob4, Dlip2, Nelf-A, CtsB, GstE13, rictor, Rexo5, Glut4EF, CG14408, Aldh-RA, CG9922, ens-RA, CG8173, CG3505, Hacl, CtsL1,
PH4alphaEFB, CG15279, Fs(2)Ket, syd, CG46307, E(spl)m3-HLH, RhoGEF4, syndapin, Trp1-RB, Bka, QC, metro, Rab4, ClC-b, Frl, nAChRalpha1, MEP-1, CG6700, Clbn, CG9010, CG8641, CYLD, bnl, Nin, CG1927,
CG14480, Snx17, ss, CG3294, lqf, CG4645, CG3407, Doa, Magi, CG13928, Sgt, CG7110, mfrn, Fancm, Nacalpha, CG11085, Klc, l(3)72Dn, Gug, nmdyn-D6, daw, mlt, CG33465, CG33170-RA, CG30484,
CG15011, frj, CG10431-RA, Ser7, bi, Bet3, CG32573, GNBP1, cerv, CG9338, CG32813-RC, Shal, Pits, PNKP, Ubc2, TER94, CG34126-RB, CG11151, TFAM, Etf-QO, rux, CG31064-RE, agt, CG11180, mRpS11,
VhaAC39-1, kuz, Caf1-180, fliI, Tig, sax, otk, CG11099, pic, yip2, CG14762-RA, CG6324, jdp, Mybbp1A, CG1578, CG11122, CG8249, CG12817, CG32039-RA, Fie, Art4, DIP-epsilon, l(1)G0469, CG42550-RA, CG10467-RA,
fs(1)h, Vlet, MTPAP, CG31033-RE, Mob3, CG5446, MFS15, Mccc1, IPIP, CG33228-RA, l(2)dtl, CG8478, Dph1, Cks30A, GlyRS, Sps1, SERCA, NLaz, Nuak, Thor, CG6329, Syn2, ACC, CG10344, ND-19,
CG14411, scramb2, VhaM9.7-c, CG12123, Stacl, Vta1, tacc-RE, CG10874-RB, mRpL16, CG15025, Pal2, cos, Rnp4F, Rpp30, CG8834, Zip99C, mus81, mRpS18C, Cul4, RpS29, CG2938, beat-Ib, Manf, Cyp6v1, mRpL2-RA,
stnA, htl, CG13762-RB, CG6470, CG43346, muskelin, CG11413, CG42363-RA, CG8539, wrm2, cyst, CG34404, Elp1, CG10249-RJ, msn, CG3008, CG12883, Brd8, CG10561, pre-mod(mdg4)-AD, Rala, Boh2, CG13177, Cndp2, mRpS29,
per, hth, CG17019, Pp2C1, Sry-beta, Tsp74F, Eph, Ythdf, Rbp2-RB, Ref1, CG32022, CG13949, RIOK2, cana, tj-RB, rtv, CG8026, X11L, gw, CG10139, Nadsyn, Rbfox1, CG34355, Atg1, RfC38,
CG7101, PheRS-m, kcc, kuk-RB, CG44245, PIG-O, CG31221, Fpgs1, Pten, Vps52, ksh, CG8405, wun, CG9216, CG17754-RA, CG15046, Nse1, CG15386, bic, sprt, HP1c, cg, Ets96B, Apt1, sif,
MED8, Zasp52, snRNP-U1-C, Tsp66E, CG12170, CG12081, Hsp83, wb-RB, CG6204, CG4707, alpha-Man-Ib, Prosalpha5, Tdrd3, Mes2, Gs2, ox, CG4586, SC35, CG12994, CG3626, CG12605, Adhr, crc, Aasdh, kis,
trh, eIF5B, CycB, CG31381-RA, BORCS6, CG31998, bc10, Tudor-SN, CG7182, Gem4b, HisCl1, Sox100B, Ahcy, mRpL21, Mgat2, kra, mv, Kr-h1, RpS26, CG6294, CG9399, ear, CG3803, Drep1, CG11597-RA,
CG33679-RA, siz, fok, Ide, Nup107, Vps29, Parg, Hil, ATPsynD, CG13506, CG11473-RA, Sk1, CG9018, axo, GckIII, CG1416, Orc6, SiaT, CG10979, CG31279-RB, a6, SNRPG, CG32202, Maf1, GlcAT-S,
CalpB, wds, otk2, Sdc, mus101-RA, Ufd1, Mctp, Stt3B, sel, CROT, pirk, CG3386, Saf6, LPCAT, BomT1, MED16, fwd, Mical, IFT52, CG11859-RA, l(1)G0289, Pgant2, CG11279-RA, CG45218, CG11089,
x16, Nup50, CG13088-RA, CG1648, CG3679, CG11935, Zfrp8, Gbp1, CG34423-RA, Sox100B-RA, LRR, CG7130, RabX4, vvl, Tsp, ORF1, toc-RF, His2Av, miple2, CG13982, nero, Pat1, RabX1, Neto, bigmax,
wake, CG15117-RC, CG17667-RB, CG7627, CG16908-RA, sl, CG13326, dl, Mvl, CG1116, Dark, Dref, CG13532, Ndfip, CG6983, Usp15-31, Rbm13, CG10433, Aats-val-RA, pre-mod(mdg4)-K, rin, ATP7, Alg11, CG13001, GABA-B-R1,
Sap47, Syx13, Krn, Idi, Smr, uzip, AMPKalpha, Trl, dpr13, CG7685, CG10863, Grasp65, CG31381, Sec23, Dhpr, RhoGEF3, Gnf1, not, Gadd45, Ela-RB, CG42488, ND-B14.5B, Syx1A, CG10211, ND-B18,
Npl4, Trs23, Pc, CG13126, Gbp2, CG31231, CG3420, mnd-RE, Tm1, RpLP0, PGRP-LE, GstE6, Gp210, CG4080, dob, vers, I-2, Ubc6, Rho1, aSMase, CRMP, MED27, Reph, Ptp61F, CG7745,
CG1529, epsilonCOP, dpr3, prd1, COX5A, CG30156, Helz, CG13775, Dis3-RA, Nup44A, ida-RA, Idh, ZAP3, CG8191, CG4297, CG6607, Cow, escl, CG15208, Gbs-76A, CG42260, seq, Mnr, CG6083, Cct5-RB,
larp, CG17646-RA, Iyd, yellow-b, RpS17, CG5254, Vps4, CG12816, Rbp9, CG30158, CG17270, Eb1, Arpc1, Meics, CG18135-RD, sev, CG1888, HIP-R, CG1513, FLASH, GstT4, CG14079, Jon99Ci, fln, CG1809,
Sec61beta, CG4752, MTF-1, Gapdh1, boca, G6P, kek1, Hip14, CG2201, Spn42De, p, CG8010, Max, Dic61B, ENGase, Rab27, CG2608, MFS14, brv3, Rcd4, rho, hoe1, CG33523, BckdhA, CG3534,
GstD4, blow, CG31169, sds22, tmod-RA, CG12290, Cftr, mib2, CG9649, CG32204, CG12950-RA, CG32782-RC, Samtor, CG1998, Evi5, Myd88, Mic26-27, Syx16, Jon65Ai, Vps13, CG7632, IKKepsilon, CG34396, fipi, CG42588,
CG34408, rols, NaPi-III, CG8185, flap, Clc, CG15118, CG11873-RA, TMS1-RA, CG7156, LBR, snz, Past1, lap, nopo, mEFTs, U2af38, Gr64a, prel, CG13579, Mmp1, Kif3C, CG14995, tty, Sgs1,
pre-mod(mdg4)-I, CG7168, CG14810, dj-1beta, lic, Orai, eIF3e, CG43658, CG33647, Cirl, trr, Ripalpha, APC10, Rpn5, ubl, brk, klu, TTLL15, twz, Slu7, DUBAI, CG32161, Fkbp39, lbk-RA, RpL6,
Fer2LCH, Tpc1, Snoo-RD, CG5348, CG14664, CG8870, CG33555-RA, CG16971, CG14442, Fdh, CG32638, Zir, CG9921, CG46301, Hex-A, Plc21C, CG13339-RA, beta4GalT7, Ggt-1, tna, SRPK-RC, CG34398-RA, CG13937, Ccs, Nadk1b,
Ccdc114, CG15639, Trx2, pum, CG32679-RA, Golgin104, RabX6, CG2519, CG9812, pre-mod(mdg4)-L, Cbl, CG17187, CG15522, Mo25, Bub1, robo3-RA, Srp68, Cpes, CG34409, CAH1, CG11400, CG16833-RB, Ir-RC, Adh, Pld,
CG14431, Glycogenin-RB, CG14232, CG9240, CG15894, Pdhb, CG13594, CG32133-RA, VhaM9.7-b, ana3, CG33230, CG43740, CG43373, Dnaaf5, CG2247, MnM, pdm3, Fas1, Cyp6a21, Taf1, Bap60, Wdr82, CG12159-RA, asun, Alg10,
Atx2, Cul1, fz3, Kpc1, BtbVII, Rhau, CG8944, CG4332, ire-1-RC, Axs, Deaf1, FIG4, GEFmeso, CG5274, Gcn2, CG43113, CG31759-RC, CG6857, Mmp2, Polr1D, CG10435, CG10982, Kpc2, CG42327, CG7692,
CG13300, CG13367, ABCB7, pre-mod(mdg4)-C, CG34136-RA, grnd, CG5079, RpL9, tej, BNIP3, CG5455, slim, tup, CG33260-RB, lmgB, Zdhhc8, Tpr2, thr, Boot, Wnt5, Ranbp16, sima, csul, Khc-73, Dap160,
CG12698, CG34318-RA, CG5199, Cdc7, C15, CG15609-RE, HDAC11, Qsox1, sec24-RA, Mgat3, rig, msd5, CG14353-RA, CkIIbeta, Mrp5, Oatp30B, strat, Lerp, pck-RC, Cyp9f2, trbd, udd, katanin-60-RA, Prosbeta7, Dpit47,
hyx, CG10431, CG15861, CG13204, CG15765, CG16779, CG31751, CG42324, Tctp, pyd3, opm, dpr15, CG9485, Notum, AkhR, Ziz, vas, Pglym78, Ars2, CG18048, Txl, dpr12, Mdh2, Oatp74D, AIMP1,
crq, Esyt2, CG11768, CG10555, scrib, Pngl, Tsen34, PhKgamma-RA, Cyp6w1, ERR, Glg1, brp-RF, CG10962, regucalcin, mei-P26, ND-30, CG6912, pps-RA, RpL8, CG9044, CG6695, CG7564, CG13807, Rad51D, Sox14,
CG14982, spg, drn, CG32263-RA, RpL4, TBC1D23, CG17834, Dyb-RC, Med, Eb1-RF, CG8950, sta, numb, CG31075, CG14764-RA, Gpi1-RA, mRpS28, Pitslre, BuGZ, CAH3, Cp190, CG15439, CG11771, Gmap, Atg14,
aay, SpdS, E(bx), La2, CG4496, drosha, 312, 5-HT2-RB, CG1662, AstC-R1, Fas3, nonA, Hecw, row, Nurf-38, Non2, CG34354-RE, Nup93-2, Lrrk, 18w-RA, asl, Cpr60D, Spn43Ad-RA, Usp47, CG34288,
CG9449, phyl, Usp32, Hmx, lgs, p53, Cyp6a9, CG15706, beat-IIIc, CG34299, mask, Ada2a, kdn, qkr54B, Cap-H2, CG11594, CG13605, 5-HT1B, CG3368, toe, Pez-RA, bru-2-RE, mthl14, chas, Adss,
CG1737, Sodh2, CG1532, CG32772, Uba5, RpS19a, CG10584, Galphai, Mbs-RA, Naam, CG10731-RA, mfr, GILT2, GCS1, CG12929-RB, Dmel\CG30456, CG10927, lin-52, CG7987, Rs1, Usf-RB, pug, CG11362, CG7369, SLC5A11,
Gclm, CG9547, Swim, CG15385, COX7C, Dyrk3, Naus, CG13514, CG14671, CheB93b-RA, l(3)82Fd-RB, ATPsynE, Dp1, CadN, CanA-14F, CG34406, lectin-28C, vnc, CG31109, CG18135-RC, CG12641-RA, CG30387-RG, CG6674, CG1271, AnxB10,
Mlc2, PRAS40, CG43191, sick, Ras64B, RpS5a, Spc105R, CG9743, CG11052, aru, Lrr47, Sirt2, EMC7, CG14130, CG11396, CG7460, CG8726, EloC, Hydr1, CG14450, CG18065-RA, CG32085, GlcT, Rap1, CG2712
